Crtc2
Mus musculus, miEAA, TransmiR Transcription factors precursor

microRNAs (44):
mmu-let-7e, mmu-mir-101c, mmu-mir-12192, mmu-mir-12196, mmu-mir-125a, mmu-mir-132, mmu-mir-1938, mmu-mir-196a-1, mmu-mir-1982, mmu-mir-199a-1, mmu-mir-199a-2, mmu-mir-199b, mmu-mir-212, mmu-mir-214, mmu-mir-21a, mmu-mir-22, mmu-mir-28a, mmu-mir-3071, mmu-mir-3154, mmu-mir-3473e, mmu-mir-350, mmu-mir-3964, mmu-mir-5125, mmu-mir-5622, mmu-mir-5623,
mmu-mir-6416, mmu-mir-670, mmu-mir-6907, mmu-mir-6908, mmu-mir-6910, mmu-mir-6920, mmu-mir-6930, mmu-mir-6955, mmu-mir-6967-1, mmu-mir-6967-2, mmu-mir-6976, mmu-mir-6992, mmu-mir-7039, mmu-mir-7042, mmu-mir-7077, mmu-mir-7078, mmu-mir-709, mmu-mir-7678, mmu-mir-99b
